# Common Variable Immunodeficiency

Organism: Homo sapiens
Source: Harmonizome dataset DisGeNET Gene-Disease Associations
Set type: disease
Association: gene-disease associations curated from genetic association studies
Measurement: genetic association by data aggregation from genome-wide association and other genetic association studies

A hypogammaglobulinemia that is results in insufficient production of antibodies needed to respond to exposure of pathogens and is characterized by low Ig levels with phenotypically normal B cells that can proliferate but do not develop into Ig-producing cells. Patients with common variable immunodeficiency have marked reduction in serum levels of both immunoglobulin G (IgG) and immunoglobulin A (IgA); about half of these patients also have reduced immunoglobulin M (IgM). (Human Disease Ontology, DOID_12177)

Genes (195):
ACTB, ADCY7, ADGRL2, ADIPOQ, ADIPOR1, AICDA, ANKRD30A, ANKRD55, ANP32B, APCS, AR, ARHGEF7, ASCC1, ATG16L1, ATXN2L, BCL2, BCL6, BCR, BHLHE40, BLK, BTK, C1orf141, CACNA1C, CAMLG, CARD11,
CARD9, CASP3, CASP9, CCL19, CCL21, CCR7, CD14, CD19, CD1D, CD27, CD28, CD38, CD40, CD40LG, CD69, CD70, CD81, CD86, CDH13, CDK14, CELSR3, CENPX, CHIT1, CLDN15, CLDN2,
CLEC16A, CR2, CRB1, CTLA4, CXCR5, DAG1, DNMT1, DPP4, DUSP5, EBI3, ERAP2, FAS, FCGR2A, FCGR3A, FCGR3B, FCGRT, FCN2, FGF14, FNBP1, FOXP3, FUS, FUT2, GATA3, GEM, GPR35,
HAVCR1, HFE, HLA-A, HLA-B, HLA-C, HLA-DQA1, HLA-DQB1, HLA-DRB1, HLA-DRB3, HSPG2, ICOS, ICOSLG, IFNA1, IFNA13, IFNG, IFNK, IKZF1, IL10, IL17A, IL18R1, IL2, IL21, IL21R, IL22, IL23R,
IL2RA, IL33, IL4, IL5, IL6, IL7, INS-IGF2, IRF2BP2, IRF4, ISG20, ITGAM, ITGAX, ITK, KANTR, KIR2DS1, KIR3DL1, KIR3DL2, KRT20, LAMB4, LCK, LRBA, LRRK2, LTA, LURAP1L, MAN1C1,
MBL2, MPO, MRC1, MS4A1, MSH5, MTA2, MYD88, NCAM1, NEDD9, NEIL1, NFKB1, NFKB2, NKD1, NLRP12, NOD2, NT5C, OR14J1, ORC4, PAX5, PIK3CD, POMC, POU2AF1, PRKAR1A, PRKCD, PTPRC,
RAG1, RAG2, SBDS, SCYL1, SDC1, SERPINA1, SH2D1A, SMAD3, SMUG1, SNX31, SRPX, STAT3, STAT5A, STAT5B, SUOX, SWAP70, TAB3, TBX19, TCOF1, TERT, TLR2, TLR4, TLR7, TLR9, TNF,
TNFRSF13B, TNFRSF13C, TNFRSF17, TNFRSF18, TNFRSF1B, TNFRSF8, TNFSF12, TNFSF13, TNFSF13B, TNFSF15, TOLLIP, TP53, UCHL1, VAV1, VDR, XBP1, XCL1, XIAP, ZMIZ1, ZNF630

Link: https://www.disgenet.org/browser/0/1/0/C0009447
